Therapeutic Target Database, literature-reported target

Drugs by highest clinical status
Investigative: octanol (inhibitor)

Function: May play a role in myelination in central and peripheral nervous systems. One gap junction consists of a cluster of closely packed pairs of transmembrane channels, the connexons, through which materials of low MW diffuse from one cell to a neighboring cell.
Class: Gap junction-forming connexin
Synonyms: Gap junction alpha-12 protein; GJA12; Cx46.6; Connexin-47; Connexin-46.6
Gene: GJC2
Target: Gap junction gamma-2 protein (Cx47)
